new growing cell tip
Candida albicans SC5314, Gene Ontology annotations

A cell tip that was newly formed at the last cell division, and that has started to grow after the cell has activated bipolar cell growth (i.e. in which new end take-off, NETO, has taken place). New end take-off is when monopolar cells initiate bipolar growth.

Identifier: GO:0035841
Synonyms: new cell tip after activation of bipolar cell growth; post-NETO new cell end; post-NETO new cell tip; post-new end take-off new cell tip
Parent terms: is a growing cell tip
Aspect: cellular component
Evidence codes: IEA electronic annotation

Genes annotated directly: located in, IEA (5):
- CMD1 (calmodulin)
- PHR2 (1,3-beta-glucanosyltransferase)
- GSC1 (1,3-beta-glucan synthase)
- KIN2 (serine/threonine protein kinase)
- RHO2 (Rho family GTPase)
